# spinal cord development

Organism: Homo sapiens
Source: Harmonizome dataset GO Biological Process Annotations 2015
Set type: biological process

The process whose specific outcome is the progression of the spinal cord over time, from its formation to the mature structure. The spinal cord primarily conducts sensory and motor nerve impulses between the brain and the peripheral nervous tissues. (Gene Ontology, GO_0021510)

Genes (19):
- PKD1 (polycystin 1, transient receptor potential channel interacting)
- SOX11 (SRY-box transcription factor 11)
- NPFF (neuropeptide FF-amide peptide precursor)
- ZIC1 (Zic family zinc finger 1)
- SOX12 (SRY-box transcription factor 12)
- FOXB1 (forkhead box B1)
- PTPRS (protein tyrosine phosphatase receptor type S)
- NF1 (neurofibromin 1)
- DPYSL2 (dihydropyrimidinase like 2)
- SLIT1 (slit guidance ligand 1)
- PKD2 (polycystin 2, transient receptor potential cation channel)
- BAG3 (BAG cochaperone 3)
- NEUROG3 (neurogenin 3)
- PLXDC1 (plexin domain containing 1)
- PHGDH (phosphoglycerate dehydrogenase)
- NOG (noggin)
- ERCC2 (ERCC excision repair 2, TFIIH core complex helicase subunit)
- ZPR1 (ZPR1 zinc finger)
- SOX4 (SRY-box transcription factor 4)

Link: http://amigo.geneontology.org/amigo/term/GO:0021510
